Organism: Xenopus laevis
Source: Gene Ontology annotations
Aspect: biological process
Evidence codes: IEA electronic annotation; ISS sequence or structural similarity

Genes annotated directly (1):
- phactr1.S (phosphatase and actin regulator 1 S homeolog): acts upstream of or within, ISS

Genes annotated directly: acts upstream of or within, IEA (8):
lmo7.L, cnn2.L, cnn1.S, limch1.S, cnn2.S, limch1.L, cnn3.L, cnn3.S

Further genes annotated to more specific terms (8):
actn1.L, actn1.S, adprhl1.L, adprhl1.S, cul3.L, cul3.S, fam171a1.L, tnfaip1.L

GO term: actomyosin structure organization
A process that is carried out at the cellular level which results in the assembly, arrangement of constituent parts, or disassembly of cytoskeletal structures containing both actin and myosin or paramyosin. The myosin may be organized into filaments.
Identifier: GO:0031032
Synonyms: actomyosin organization; actomyosin structure organisation
Parent terms: is a actin cytoskeleton organization
Child terms with annotated genes: myofibril assembly (4); stress fiber assembly (5); sarcomere organization (2)
